Organism: Canis lupus familiaris
Source: Gene Ontology annotations
Aspect: biological process
Evidence codes: IBA biological aspect of ancestor; IEA electronic annotation

Genes annotated directly (1):
- ACTA1 (actin alpha 1, skeletal muscle): involved in, IBA

Genes annotated directly: involved in, IEA (4):
LMOD3, PROX1, TCAP, TTN

GO term: skeletal muscle thin filament assembly
The aggregation, arrangement and bonding together of proteins to form the actin-based thin filaments of myofibrils in skeletal muscle.
Identifier: GO:0030240
Parent terms: is a actin filament organization; part of skeletal myofibril assembly
